Organism: Mus musculus (genes given as human orthologs)
Source: Harmonizome dataset MPO Gene-Phenotype Associations
Set type: phenotype
Association: gene-phenotype associations from phenotyping studies of knockout mice
Measurement: association by various assays depending on phenotype

Genes (100):
- XRCC5 (X-ray repair cross complementing 5)
- PSEN1 (presenilin 1)
- POLB (DNA polymerase beta)
- SARM1 (sterile alpha and TIR motif containing 1)
- CAST (calpastatin)
- KIDINS220 (kinase D interacting substrate 220)
- PINK1 (PTEN induced kinase 1)
- RELA (RELA proto-oncogene, NF-kB subunit)
- SUMF1 (sulfatase modifying factor 1)
- SLC18A1 (solute carrier family 18 member A1)
- RET (ret proto-oncogene)
- REL (REL proto-oncogene, NF-kB subunit)
- B3GNT2 (UDP-GlcNAc:betaGal beta-1,3-N-acetylglucosaminyltransferase 2)
- XRCC4 (X-ray repair cross complementing 4)
- HPCA (hippocalcin)
- CX3CL1 (C-X3-C motif chemokine ligand 1)
- KIF20B (kinesin family member 20B)
- TP53BP2 (tumor protein p53 binding protein 2)
- TUBB2B (tubulin beta 2B class IIb)
- OGG1 (8-oxoguanine DNA glycosylase)
- HTRA2 (HtrA serine peptidase 2)
- NTRK2 (neurotrophic receptor tyrosine kinase 2)
- CDK5RAP2 (CDK5 regulatory subunit associated protein 2)
- BCL2L1 (BCL2 like 1)
- CHRNA7 (cholinergic receptor nicotinic alpha 7 subunit)
- LYNX1 (Ly6/neurotoxin 1)
- ZDHHC13 (zDHHC palmitoyltransferase 13)
- IGF1 (insulin like growth factor 1)
- TP73 (tumor protein p73)
- MCPH1 (microcephalin 1)
- NR4A3 (nuclear receptor subfamily 4 group A member 3)
- SLC18A2 (solute carrier family 18 member A2)
- GAL (galanin and GMAP prepropeptide)
- UCP2 (uncoupling protein 2)
- APC2 (APC regulator of Wnt signaling pathway 2)
- CNR1 (cannabinoid receptor 1)
- PEX11B (peroxisomal biogenesis factor 11 beta)
- NOS3 (nitric oxide synthase 3)
- NPAS4 (neuronal PAS domain protein 4)
- IL34 (interleukin 34)
- LIG4 (DNA ligase 4)
- GRIA2 (glutamate ionotropic receptor AMPA type subunit 2)
- AKT3 (AKT serine/threonine kinase 3)
- BBS1 (Bardet-Biedl syndrome 1)
- VEGFA (vascular endothelial growth factor A)
- PRNP (prion protein (Kanno blood group))
- MBOAT7 (membrane bound acylglycerophosphatidylinositol O-acyltransferase MBOAT7)
- GFRA3 (GDNF family receptor alpha 3)
- RBL2 (RB transcriptional corepressor like 2)
- GCLM (glutamate-cysteine ligase modifier subunit)
- SLC22A3 (solute carrier family 22 member 3)
- CAPRIN1 (cell cycle associated protein 1)
- NOVA1 (NOVA alternative splicing regulator 1)
- EPM2A (EPM2A glucan phosphatase, laforin)
- BDNF (brain derived neurotrophic factor)
- ADCYAP1 (adenylate cyclase activating polypeptide 1)
- APAF1 (apoptotic peptidase activating factor 1)
- PTGS2 (prostaglandin-endoperoxide synthase 2)
- TAL1 (TAL bHLH transcription factor 1, erythroid differentiation factor)
- HYOU1 (hypoxia up-regulated 1)
- DUSP1 (dual specificity phosphatase 1)
- GSTM5 (glutathione S-transferase mu 5)
- COQ9 (coenzyme Q9)
- S1PR1 (sphingosine-1-phosphate receptor 1)
- XRCC6 (X-ray repair cross complementing 6)
- RPS7 (ribosomal protein S7)
- ARHGAP1 (Rho GTPase activating protein 1)
- PRKN (parkin RBR E3 ubiquitin protein ligase)
- LBR (lamin B receptor)
- SIX1 (SIX homeobox 1)
- INSM1 (INSM transcriptional repressor 1)
- HAX1 (HCLS1 associated protein X-1)
- SYNGAP1 (synaptic Ras GTPase activating protein 1)
- ERBB3 (erb-b2 receptor tyrosine kinase 3)
- XRCC2 (X-ray repair cross complementing 2)
- RPS6KA5 (ribosomal protein S6 kinase A5)
- ZDHHC17 (zDHHC palmitoyltransferase 17)
- CIT (citron rho-interacting serine/threonine kinase)
- G3BP1 (G3BP stress granule assembly factor 1)
- IL10 (interleukin 10)
- ATP7A (ATPase copper transporting alpha)
- SOX11 (SRY-box transcription factor 11)
- PAFAH1B1 (platelet activating factor acetylhydrolase 1b regulatory subunit 1)
- BRAF (B-Raf proto-oncogene, serine/threonine kinase)
- ASTN1 (astrotactin 1)
- GPX1 (glutathione peroxidase 1)
- IL6 (interleukin 6)
- MKS1 (MKS transition zone complex subunit 1)
- USP14 (ubiquitin specific peptidase 14)
- DRD2 (dopamine receptor D2)
- ZBTB18 (zinc finger and BTB domain containing 18)
- ELAVL4 (ELAV like RNA binding protein 4)
- KRAS (KRas proto-oncogene, GTPase)
- PARK7 (Parkinsonism associated deglycase)
- PARL (presenilin associated rhomboid like)
- RB1 (RB transcriptional corepressor 1)
- PITX3 (paired like homeodomain 3)
- CX3CR1 (C-X3-C motif chemokine receptor 1)
- GRN (granulin precursor)
- CERS1 (ceramide synthase 1)

Gene list: increased neuron apoptosis
increase in the number of neurons undergoing programmed cell death (Mammalian Phenotype Ontology, MP_0003203)
Link: http://www.informatics.jax.org/searches/Phat.cgi?id=MP:0003203
